nucleoplasm
Candida parapsilosis CDC317, Gene Ontology annotations

That part of the nuclear content other than the chromosomes or the nucleolus.

Identifier: GO:0005654
Parent terms: is a cellular anatomical structure; part of nuclear lumen
Child terms with annotated genes: histone deacetylase complex (7); transcription elongation factor complex (2); nuclear body (5); histone methyltransferase complex (1); nuclear DNA-directed RNA polymerase complex (2)
Aspect: cellular component
Evidence codes: IEA electronic annotation

Genes annotated directly: located in, IEA (14):
CDC14, CLB2, CPAR2_105280, CPAR2_206160, CPAR2_206860, CPAR2_302670, CPAR2_406030, CPAR2_700760, CPAR2_704240, DNA2, PAP1, POL30, RRP6, VPS22

Further genes annotated to more specific terms (11):
BUR2, CPAR2_107490, CPAR2_406780, CPAR2_600580, CPAR2_602780, CPAR2_808600, HDA1, HOS2, HRT1, HTA3, RPD31
